# HSFY2 (heat shock transcription factor Y-linked 2)

Organism: Homo sapiens
Source: ChEA3 tissue library, muscle
Content: genes co-expressed with the factor in samples of this tissue

Co-expressed genes (300):
REG3A, SIGLEC22P, GS1-600G8.4, CEACAM20, LMAN1L, AC025263.3, UOX, GLUD1P6, RP11-343C2.7, TMEM247, PPP1R2P1, CPLX3, RP5-937E21.8, TDH, RP11-433C9.3, RNASE2, RP11-1223D19.2, AC004381.8, GIMD1, CTD-2285G11.1, RP11-343C2.9, IGHE, ANTXRLP1, C3orf85, CYP4A26P,
RNASE7, RP11-15B24.3, PDZK1P1, C11orf97, SAA2-SAA4, MRPL35P3, RP11-73B2.6, RP3-465N24.5, RP11-403I13.4, FAM25BP, OOSP1, PPP1R2, PSPC1P1, DEFB109B, ENPP7P3, PFN1P3, PGBD4P3, RP4-614O4.11, XX-FW81066F1.2, CYP4F2, ANKRD62P1, RP11-848G14.2, MS4A15, OR7E101P, RP11-322N21.2,
TCL1B, RP11-382B18.5, MUC22, RP11-505K9.4, RNF186, RP11-586K12.13, AC090958.5, FAM25A, TRIM26BP, CLEC20A, SFTA2, RP11-131M6.1, RP11-508N22.9, MT1X, AC144568.4, SIGLEC6, CTD-2313N18.7, FAM187B2P, RP11-402G3.5, AC005779.2, YTHDF3, KRTAP5-2, CTC-479C5.6, WHR1B, OR5H5P,
NME2P1, RP11-262H14.11, RP11-84A14.6, MIPEPP3, GJB4, RP11-369J21.13, SPTLC1P1, DEFB109D, PRSS2, RP11-1221G12.2, RP11-23J9.7, VPS11, IMPA1P1, RP11-885B4.2, RP11-96L14.7, HSD3B1, ANTXRL, SRD5A2, RP11-77K12.5, ATXN3L, RP11-50E11.2, DEFB131A, RNY4P13, RP11-697N18.3, PARP4P3,
RP11-204M4.2, LINC00674, CTD-2547E10.6, AC003958.1, KRT41P, HLA-DRB6, CCDC196, BP-2171C21.2, HCG22, SMURF2P1, RP11-55J15.2, RP11-213G2.1, RP11-141C7.5, OR5BK1P, RNF2P1, AC007389.1, SPDYE18, SMIM2, PPP1R2P2, PRSS51, AL365273.1, RP11-81A22.5, XXBAC-BPG32J3.20, IFITM4P, RP11-403P17.5,
OR5BT1P, RP11-322E11.6, ACMSD, PKD1L3, RP11-69H7.2, HCG27, ESRRAP2, PPP1R2P6, CSPG4P5, AC010547.9, RAB40AL, CTD-2666L21.1, SNX18P2, PFN1P4, RP11-1223D19.1, GOLGA8M, RP11-553K23.2, RP11-192N10.2, RP11-106M3.2, RP11-440I14.4, SNX18P26, CD99P1, RP11-294C11.9, ACR, GS1-259H13.13,
ENPP7P4, MGAM2, ALPP, RP11-795F19.5, AC009120.3, CALHM6, RP11-475I24.9, UBE2Q2P6, C3orf86P, OR4A40P, RP11-206L10.8, ULK4P2, GRAMD4P2, AGAP13P, OR4N2, TMEM61, CHST4, NUPR2, RP11-346J10.2, RPS21P4, ZBTB45P1, MISFA, RP11-741G21.1, RP11-529I21.2, TEX21P,
RPSAP41, PIK3R6, SULT1A3, RP11-236F9.2, RP11-403I13.9, CYP2G1P, RP11-474N8.9, RP11-119D9.4, RP11-746M1.8, POLDIP2, LILRA3, RP11-104G3.2, KCNE2, CYP4F25P, OR8T1P, RP11-844P9.2, KRT18P12, RP11-303G3.6, RP13-644M16.4, ZFP92, NBPF5P, FCGR1A, CSPG4P3Y, ACSM4, ABHD16A,
XXBAC-BPG181B23.6, PAIP2, CSPG4P4Y, RP11-763B22.3, AC243587.1, HMGN2P5, OR6E1P, HMGN2P27, RNASE3, AC092835.2, RP11-407P15.1, AC090774.2, SCAMP1, LINC00431, AGAP10P, GPR79P, SPINK7, KIZ, AC018804.6, ATE1OSP, AP002884.2, RP11-248C1.3, RP11-335G20.7, TRDC, CELF6,
GLUD1P3, AC131097.4, RP11-402G3.3, TRGV3, DPPA2P4, EEF1DP2, RP11-145E5.5, LA16C-306E5.2, AC005255.5, NR2E3, TMED6, MOXD2P, NOL12, FAM74A3, RP11-113K21.3, DEFB109A, HMGN2P20, TPTE2P3, H3P4, ABCB1, NFATC3, RP11-274B21.13, RP11-119F19.4, PGA4, TMEM139,
RP11-466P24.5, FRG2KP, PTCHD3P1, RP11-294C11.11, RAB44, UBE2Q2P16, RP11-686G8.1, OR2C3, TRGV4, PGA5, CTC-295J13.3, RP11-43F13.1, CTC-459F4.6, NPM1P23, RP11-157L3.6, SEPTIN14P19, RP11-672F9.1, TRGV2, TMEM238L, CYP2G2P, FKBP4, RP11-536P16.4, AC016582.2, NKX6-2, RP11-166N6.3,
TEX12, ENDOU, LMO7DN, E2F4, RP11-495P10.10, GRIFIN, GJA9, GPR146, IDSP1, CFAP99, KIF28P, RP11-23J9.6, MICE, C20orf204, UGT2B7, RP11-702H23.2, RP11-392E22.5, PLGLB2, ACKR5, TP53TG3D, RP11-58C22.1, CEP164P1, RP11-27I1.4, RP11-464D20.2, ALPI
